Gene list: Vaginal cell:Vagina
Species: Homo sapiens
Database: Enrichr library CellMarker Augmented 2021
Set type: marker genes of a cell type
Resource: http://biocc.hrbmu.edu.cn/CellMarker/

Genes (99):
ADGRF4, AGR2, ALDH3A1, ALOXE3, ANXA8, AP1M2, ARHGEF16, ATP2C2, B3GNT3, BAIAP2L1, BICDL2, C19orf33, C1orf116, C6orf132, CBLC, CDC42BPG, CDH1, CHMP4C, CLDN4, COL17A1, CRB3, DMKN, EHF, ELF3, EPCAM,
EPN3, EPS8L2, ESRP1, ESRP2, EVPL, FERMT1, FGFBP1, FXYD3, GJB3, GJB4, GJB5, GPR87, GPRC5A, GRB7, GRHL3, IL22RA1, ITGB4, ITGB6, KLF5, KLK8, KRT15, KRT16, KRT17, KRT18, KRT19,
KRT6A, KRT6B, KRT7, KRT8, KRT80, LAD1, LAMB3, LAMC2, LY6D, MAL2, MISP, MSLN, MST1R, NECTIN4, OVOL1, OVOL2, PADI1, PADI3, PERP, PKP3, PLEK2, PPP1R13L, PRSS22, PRSS8, RAB25,
RAET1L, RBBP8NL, RHOD, RHOV, RIPK4, S100A14, S100A2, SACK1B, SACK1H, SCEL, SCNN1A, SDC1, SDR16C5, SERPINB5, SFN, SP6, SPRR1B, SULT2B1, SYT8, TACSTD2, TMEM184A, TNS4, TRIM29, TSPAN1
